# ACADM

Organism: Homo sapiens
Source: miEAA, miRTarBase mature

microRNAs (3):
- hsa-miR-128-3p
- hsa-miR-26b-5p
- hsa-miR-98-5p
